GO term: regulation of systemic arterial blood pressure
Species: Danio rerio
Database: Gene Ontology annotations
Description: The process that modulates the force with which blood travels through the systemic arterial circulatory system. The process is controlled by a balance of processes that increase pressure and decrease pressure.
Identifier: GO:0003073
Parent terms: is a regulation of blood pressure
Child terms with annotated genes: nervous system process involved in regulation of systemic arterial blood pressure (1); regulation of systemic arterial blood pressure mediated by a chemical signal (6); positive regulation of systemic arterial blood pressure (2); negative regulation of systemic arterial blood pressure (3)
Aspect: biological process
Evidence codes: IBA biological aspect of ancestor; IMP mutant phenotype

Genes annotated directly (4):
- adm2b (adrenomedullin 2b): involved in, IBA
- adma (adrenomedullin a): involved in, IBA
- admb (adrenomedullin b): involved in, IBA
- ccdc80 (coiled-coil domain containing 80): acts upstream of or within, IMP PMID:27375481

Further genes annotated to more specific terms (9):
- ace (angiotensin I converting enzyme (peptidyl-dipeptidase A) 1)
- adrb3a (adrenoceptor beta 3a)
- agtr1a (angiotensin II receptor, type 1a)
- edn2 (endothelin 2)
- enpep (glutamyl aminopeptidase)
- nppa (natriuretic peptide A)
- nppb (natriuretic peptide B)
- si:ch211-202p1.5 (si:ch211-202p1.5)
- spx (spexin hormone)
